abnormal ductus venosus valve morphology
Mus musculus, Mouse Genome Informatics, Mammalian Phenotype annotations of single-gene genotypes

any structural anomaly of the valve present on the right side of the ductus venosus at the site of the junction with the inferior vena cava

Identifier: MP:0013877
Synonyms: abnormal morphology of valve of ductus venosus
Parent terms: is a abnormal ductus venosus morphology
Child terms with annotated genes: absent ductus venosus valve (31); abnormal ductus venosus valve topology (13)

Genes whose perturbation gives this phenotype (30):
- Actn4 (actinin alpha 4): Actn4<tm1a(EUCOMM)Wtsi>/Actn4<tm1a(EUCOMM)Wtsi>
- Adamts3 (ADAM metallopeptidase with thrombospondin type 1 motif 3): Adamts3<tm1b(KOMP)Wtsi>/Adamts3<tm1b(KOMP)Wtsi>
- Adcy9 (adenylate cyclase 9): Adcy9<tm1b(EUCOMM)Wtsi>/Adcy9<tm1b(EUCOMM)Wtsi>
- Auts2 (autism susceptibility candidate 2): Auts2<em1(IMPC)Wtsi>/Auts2<em1(IMPC)Wtsi>
- Camsap3 (calmodulin regulated spectrin-associated protein family, member 3): Camsap3<tm1a(EUCOMM)Wtsi>/Camsap3<tm1a(EUCOMM)Wtsi>
- Capza2 (capping actin protein of muscle Z-line subunit alpha 2): Capza2<tm1b(KOMP)Wtsi>/Capza2<tm1b(KOMP)Wtsi>
- Celf4 (CUGBP, Elav-like family member 4): Celf4<tm1a(EUCOMM)Wtsi>/Celf4<tm1a(EUCOMM)Wtsi>
- Cfap53 (cilia and flagella associated protein 53): Cfap53<em1(IMPC)Wtsi>/Cfap53<em1(IMPC)Wtsi>
- Cog6 (component of oligomeric golgi complex 6): Cog6<tm1a(EUCOMM)Wtsi>/Cog6<tm1a(EUCOMM)Wtsi>
- Col4a2 (collagen, type IV, alpha 2): Col4a2<em1(IMPC)Wtsi>/Col4a2<em1(IMPC)Wtsi>
- Crim1 (cysteine rich transmembrane BMP regulator 1): Crim1<em1(IMPC)Wtsi>/Crim1<em1(IMPC)Wtsi>
- Dmxl2 (Dmx-like 2): Dmxl2<tm1a(EUCOMM)Wtsi>/Dmxl2<tm1a(EUCOMM)Wtsi>
- Ehbp1l1 (EH domain binding protein 1-like 1): Ehbp1l1<tm1a(EUCOMM)Wtsi>/Ehbp1l1<tm1a(EUCOMM)Wtsi>
- Flvcr2 (feline leukemia virus subgroup C cellular receptor 2): Flvcr2<tm1a(EUCOMM)Hmgu>/Flvcr2<tm1a(EUCOMM)Hmgu>
- Fut8 (fucosyltransferase 8): Fut8<em1(IMPC)Wtsi>/Fut8<em1(IMPC)Wtsi>
- Gas2l2 (growth arrest-specific 2 like 2): Gas2l2<tm1a(KOMP)Wtsi>/Gas2l2<tm1a(KOMP)Wtsi>
- H13 (histocompatibility 13): H13<tm1b(KOMP)Wtsi>/H13<tm1b(KOMP)Wtsi>
- Hmgxb3 (HMG box domain containing 3): Hmgxb3<tm1a(EUCOMM)Wtsi>/Hmgxb3<tm1a(EUCOMM)Wtsi>
- Ltap1 (lipid transport auxiliary protein 1): 4933434E20Rik<tm1a(EUCOMM)Wtsi>/4933434E20Rik<tm1a(EUCOMM)Wtsi>
- Mybphl (myosin binding protein H-like): Mybphl<tm1b(KOMP)Wtsi>/Mybphl<tm1b(KOMP)Wtsi>
- Npat (nuclear protein in the AT region): Npat<tm1b(EUCOMM)Wtsi>/Npat<tm1b(EUCOMM)Wtsi>
- Nsun2 (NOL1/NOP2/Sun domain family member 2): Nsun2<tm1a(EUCOMM)Wtsi>/Nsun2<tm1a(EUCOMM)Wtsi>
- Prmt7 (protein arginine N-methyltransferase 7): Prmt7<tm1a(EUCOMM)Wtsi>/Prmt7<tm1a(EUCOMM)Wtsi>
- Pth1r (parathyroid hormone 1 receptor): Pth1r<tm1a(EUCOMM)Hmgu>/Pth1r<tm1a(EUCOMM)Hmgu>
- Pthlh (parathyroid hormone-like peptide): Pthlh<tm1a(KOMP)Wtsi>/Pthlh<tm1a(KOMP)Wtsi>
- Rala (Ras like proto-oncogene A): Rala<tm1a(EUCOMM)Wtsi>/Rala<tm1a(EUCOMM)Wtsi>
- Smg9 (SMG9 nonsense mediated mRNA decay factor): Smg9<tm1b(EUCOMM)Wtsi>/Smg9<tm1b(EUCOMM)Wtsi>
- Ssr2 (signal sequence receptor, beta): Ssr2<tm1b(EUCOMM)Wtsi>/Ssr2<tm1b(EUCOMM)Wtsi>
- Syt1 (synaptotagmin I): Syt1<tm1a(EUCOMM)Wtsi>/Syt1<tm1a(EUCOMM)Wtsi>
- Trim45 (tripartite motif-containing 45): Trim45<tm1a(KOMP)Wtsi>/Trim45<tm1a(KOMP)Wtsi>

Further genes annotated to more specific terms (19):
1700067K01Rik, Anks6, Atg16l1, Atp11a, B9d2, Chtop, Coro1c, Exoc3l2, Morc2a, Psph, Rpgrip1l, Setd5, Sh3pxd2a, Tcf7l2, Tent5c, Traf6, Trappc9, Tulp4, Zmynd11
